PD086277
Homo sapiens, Probes & Drugs

Targets (39):
- ALDH1A1 (aldehyde dehydrogenase 1 family member A1): biochemical pActivity 5.65
- ALOX12 (arachidonate 12-lipoxygenase, 12S type): biochemical pActivity 4.8
- APAF1 (apoptotic peptidase activating factor 1): biochemical pActivity 6.12
- ATG4B (autophagy related 4B cysteine peptidase): biochemical pActivity 5.81
- BLM (BLM RecQ like helicase): biochemical pActivity 5.2
- CTSL (cathepsin L): biochemical pActivity 6.22
- CTSS (cathepsin S): biochemical pActivity 5.22
- DLAT (dihydrolipoamide S-acetyltransferase): biochemical pActivity 6.1
- DNAB: biochemical pActivity 5.01
- DYRK1A (dual specificity tyrosine phosphorylation regulated kinase 1A): biochemical pActivity 6.26
- FBXO3 (F-box protein 3): biochemical pActivity 6.85
- GALK1 (galactokinase 1): biochemical pActivity 5.62
- GPR55 (G protein-coupled receptor 55): biochemical pActivity 5.87
- HPGD (15-hydroxyprostaglandin dehydrogenase): biochemical pActivity 5.65
- HTT (huntingtin): biochemical pActivity 6.1
- IMPA1 (inositol monophosphatase 1): biochemical pActivity 4.9
- KCNH2 (potassium voltage-gated channel subfamily H member 2): biochemical pActivity 5.86
- KMT2A (lysine methyltransferase 2A): biochemical pActivity 5.5
- LMNA (lamin A/C): biochemical pActivity 5.45
- LPDC: biochemical pActivity 6.17
- MEN1 (menin 1): biochemical pActivity 5.5
- MSRA (methionine sulfoxide reductase A): biochemical pActivity 5.04
- NCOA3 (nuclear receptor coactivator 3): biochemical pActivity 4.84
- NPSR1 (neuropeptide S receptor 1): biochemical pActivity 5.0
- NPY1R (neuropeptide Y receptor Y1): biochemical pActivity 5.34
- NPY2R (neuropeptide Y receptor Y2): cellular pActivity 5.37
- NSD2 (nuclear receptor binding SET domain protein 2): biochemical pActivity 6.56
- PHKA2 (phosphorylase kinase regulatory subunit alpha 2): biochemical pActivity 4.55
- PLCG1 (phospholipase C gamma 1): biochemical pActivity 5.29
- POLB (DNA polymerase beta): biochemical pActivity 5.3
- PTBP1 (polypyrimidine tract binding protein 1): biochemical pActivity 4.7
- PTPN13 (protein tyrosine phosphatase non-receptor type 13): biochemical pActivity 5.33
- PTPRC (protein tyrosine phosphatase receptor type C): biochemical pActivity 6.02
- RAD51 (RAD51 recombinase): biochemical pActivity 5.2
- RORC (RAR related orphan receptor C): biochemical pActivity 5.65
- S100A4 (S100 calcium binding protein A4): biochemical pActivity 5.8
- SKA: biochemical pActivity 6.12
- SMAD3 (SMAD family member 3): biochemical pActivity 5.0
- TDP2 (tyrosyl-DNA phosphodiesterase 2): biochemical pActivity 5.88
